DAUDI
Homo sapiens, Harmonizome dataset Klijn et al., Nat. Biotechnol., 2015 Cell Line Gene Expression Profiles

A immortal human blood cell line cell that has the characteristics: Burkitt's lymphoma. Sensitive to lymphokine-activated killer cells but resistant to natural killer cells. Back up culture of ECA3011. (Cell Line Ontology, CLO_0050991)

Set type: cell line
Association: gene-cell line associations by differential expression of gene across cell lines
Measurement: gene expression by RNA-seq

High expression (1642):
SMIM14 HELQ ICMT-DT TSC1 DCAF17 CENPH EPM2A MORC2-AS1 CCDC13 ZBTB14 MTF2 DCK ABI1 MCUB TERF2 PPP1CC TRANK1 RNF144B COPS4 RAB3GAP1 E2F5 PRKAR2A-AS1 RDM1 PNRC2 NT5C3A
INIP CCDC117 PEX5 GCSAM CNNM3-DT NDC1 ZC3H6 CHKB-DT RAPGEF6 RAD17 LIPT2 ZFAND4 RNF19B THAP9 PCLAF TASOR DMAC2L CDK13 RRM2B PPM1K HASPIN NEK11 CCDC138 MTHFD2 ISG20
METTL25 RAB33B WAPL FAM241A TMEM131L FIG4 RFC1 JAZF1 FLJ37201 LOC100507634 GTSE1-DT SGPP1 HLA-DOB CCDC126 LOC389247 FOXO1 TAPT1 PPP2R5C GNB4 LOC100507250 USP34 RMI2 CBX3P2 CAMK2D SESN1
ACADM DDX11-AS1 MRPL44 HAUS4 ROCK1P1 MYO9A IQCB1 SNORA71E DENND4A FAM111A PLEKHA8 PRDM10 RAD9B MGC15705 BACH2 ZNF85 EBLN3P HMCES ZNF33B ZNF763 LINC00526 PLCL2 UBE2E2 IL4R RABGAP1L
FBXO16 TAF5 NUP88 HCG27 LOC283887 MLH1 CEP135 ATP8A1 CCDC69 LOC100288842 TAPT1-AS1 SEC14L1 AP1AR RUMY1 PDCD4-AS1 USP30-AS1 PVRIG IKBKE-AS1 NAP1L1 UIMC1 MND1 ADPRM DORIP1 DPH6-DT CCNG2
ZNF563 SNORD15A ACTR10 ANKRD26 PCGF5 ATP23 LEMD3 RMI1 CETN3 CD22 DMXL1 ZNF581 LIN54 QTMAN ZNF782 YEATS4 ZBTB25 MIR3682 DCLRE1C SPRING1 KCTD7 PRKAR2B METTL15 C8orf44 KIF3A
SYCE2 SETD2 BRWD1 PPP3CC LSM14A ZNF273 PI4K2B REL OGG1 INVS KBTBD8 FANCE ATAD2B SEL1L3 CENPC CTCF PFN4 SHLD1 ACTR8 BFSP2 AKAP6 SLC15A4 ARL14EP DYM ZNF561-AS1
FBXO43 FBXO30 UBL7-DT RFXAP METAP2 LSM10 MARCHF1 FIRRM LOC100506985 EXOG DBIL5P SMIM20 PLEKHA2 SENP1 RBM6 RPL11 FMO4 MIR4707 ZBED8 LOC440600 ERH LINC00339 CCDC192 CPNE5 ANKRD13A
PELI1 FLJ21408 PRIM1 LRIG1 FBXO48 ALDH5A1 ZKSCAN4 CSNK2A2 BRCA2 GGA2 STRBP PLK4 LOC100652972 CD37 HMMR BCL6 ASB13 NEK1 LOC642361 PTP4A2 RPS27A CAMLG LOC100130219 COMMD8 JMJD1C
FAM107B ITGB1BP2 LINC00471 STK17B BCL7A MMS22L SNORD100 LOC100128164 USP6NL KLHL10 SUGT1P3 SLC39A9 GABARAPL2 ZEB1-AS1 ZCWPW1 S1PR2 PTPN18 SMIM45 POLH MAD2L1 RHOBTB2 ZBTB44 ACTR2 MED7 ZDHHC14
RAPGEF2 CFAP58 BRCA1 BLOC1S5 STK40 SNORD101 ELP6 ZNF280D HAUS8 ZNF691 PGM5P2 TLR9 TASOR2 UBAC2-AS1 RPS9 IL15 ZNF709 HMGN1 MIR3153 KRCC1 SNORA13 LOC389765 MIR4426 ZNF138 ZNF18
MSH3 TTC21A E2F2 LINC01134 C9orf43 PARP11 ZNF658 MRPL48 KIF11 LOC100506922 LOC100287015 MOB1B SUZ12 CCNT2-AS1 ARLN TRIM59 SNORA62 MIS18BP1 STIL SGO1 SYNE2 HMGB2 TOP1P1 PRMT9 MGME1
MKLN1-AS TRAF3IP2-AS1 TIFA ASB14 PRPSAP2 MIR761 ZNF506 EPS15 RAET1K ELF1 TBC1D1 FANCA NPIPB4 SSBP2 HECA SHOC2 ACYP2 SLC12A2-DT BLOC1S6 SPC25 MRPS18C RIMS3 CDC40 SPATA1 SETDB2
SS18 HMGN2P46 SUGCT KICS2 TOB1-AS1 MARF1 CIMIP7 SP110 LOC439994 SLC35E3 LPP-AS2 SNORD6 ABRAXAS1 CCDC122 CNTRL ZNF594 LRRC37BP1 HAPSTR1 TAF4B MTX3 STIM2 MARCHF8 PAN3 KATNAL2 MTA3
DCUN1D1 TMEM38A ELP3 RWDD4 APLF LOC401127 SPRED2 LRRK1 KIF2A KIF9-AS1 MEIG1 ACSF3 C10orf143 RMND5A UCP2 LOC285819 SCAF8 ZNF182 CCNA2 ZNF92 LTB CD27-AS1 SLC30A4 WHAMM SNORD98
OSBPL11 FAM76A NOA1 NRG4 ERP44 TOMM20L ZFP1 SCAMP1-AS1 HELLS GNA13 LOC344967 CHURC1 RFC3 UBE2J1 CWC27 ABCA15P AMFR HS2ST1 INTS6-AS1 STARD7-AS1 SP140 MBD2 CDNF SLC4A5 CCDC15
COP1 RCAN3 MIR1244-1 FAM167A EIF2AK3 RAD51AP1 LOC554249 PUS10 HDIP1 KCTD20 LINC00324 ING3 MIR4742 ZNF586 RAB30 FAM216A NR3C2 KCNN3 MYBL1 GTF2H2C_2 SNX31 DNAJC10 RP2 SUMO1P3 RASGRP3
WEE1 DCP2 CD27 N4BP2 C9orf40 CEP57L1 NT5C1B-RDH14 STX7 MSS51 C5orf34 THAP2 WASHC4 GTF2H2 FAM81A RAG2 ACRV1 SLC2A5 AMZ2P1 MOB1A RPS18 PPP3CB GIN1 NGLY1 BCAS4 NCAPG
PRDM15 ARID1B SEMA4D SNORD42B UBE2N TRIM38 DENND6B ZNF101 ALPK1 PDS5A MTMR12 FAM76B ERBIN ATG4C LOC100652897 SLC25A53 FAM133B PROX2 RPL3 THNSL1 DUT POLQ UGP2 DZIP3 CGGBP1
EHMT1 SLF1 LYSMD2 LOC285074 PPM1N LOC100132352 SMG1P5 CD74 KDM4D DSCC1 ZNF33A CKMT2-AS1 LYRM7 TBC1D19 METTL21A WDR48 TEX19 RPS10P7 DLEU2L LOC440434 LOC256880 PKIG KCTD6 LOC283693 LIG4
FCRLB PLEKHF2 EIF4B ZCCHC7 LNPEP DARS1 NUP43 CDK1 CAPZA1 USP30 METTL18 TSLIG1 ZNF107 SNX25 LOC81691 LRCH1 SIGLEC10 SLC6A16 PHF3 PDZD7 EXOSC9 METTL4 TRAPPC2 FAM186B ATXN3
TESK2 C2orf42 DESI2 MIR3618 AKAP13 USP12 MRPS31 CSNK2A3 PABIR1 RDH14 C2orf76 UBE2D2 CNIH1 USP45 GCNA SLC71A2 TMEM256 ASF1B KHDRBS1 ARRDC3-AS1 ESCO2 SLC25A46 LIAS MBD4 YTHDC2
TANK ZNF487 HSD17B6 RPS8 RIC1 MIR922 CCDC171 PFKFB1 LOC100506804 TATDN3 MIR3651 CHAMP1 LAP3 MAPRE2 PMPCB RBIS ATAD5 BARD1 MCTP1 LRR1 YPEL5 PHF11 CCNC WDPCP RPS6
AGTPBP1 AVIL C21orf91-OT1 EIF2A EBLN2 SLC25A12 PSMB9 NDUFA6-DT TPD52 ZCCHC10 FGF7P3 ME2 HMGA1P4 CEP128 CYP2R1 BNIP2 SNORD14B ZUP1 APPL1 PIK3IP1 VEZT GPLD1 SNORD21 UBR7 EFCAB5
CDK14 EDEM1 ZNF821 BICRAL TRIM44 MATR3 S100PBP WIPF1 CXCR5 CLINT1 DEK PGGT1B SPDYE3 TLR1 SNORD50A TRAF5 NDUFAF7 RAP1B VAMP1 RPAP3 CSGALNACT2 FCHSD2 POC5 TERF2IP FAM117B
CARD8-AS1 MED18 LOC646021 SLC38A9 ST6GAL1 USP1 CCDC62 ARPC3 TRIM22 GON7 GET1 ELL3 ZNF318 TTC33 SOS1 UVRAG TMED8 OSBPL10 OAS2 LOC100507501 KDM8 HAUS1 RPIA SPATA24 SNORA84
STAC3 MRPL45P2 CRYBB2P1 ARL17A WDCP CUTC ATP10D TMEM131 LOC100287329 CLDN20 PSMB8-AS1 CHMP7 RWDD3 LAPTM5 LOC100289361 IKBKE MAP3K7CL SNORD45A LCA5L RAD51B SMYD4 DCAF12 CREB1 GMFB RPSA
NCK1 NRL GPN3 LOC100294341 GSDMA CCDC28A LOC100130950 ACSBG2 UBE2B DBI LOC100506551 ARMC1 SERPINI1 VRK1 SNX2 SNORD118 NBN POLR3GL RWDD2B SMIM8 RPAIN THG1L CCDC167 LDHAL6A RASAL1
SNORD102 NUB1 APOBEC3F SMG1 RPS5 RTN4IP1 ZNF14 NLRC4 CCDC90B FKBP5 SNX30 SNORA44 TINF2 C14orf93 C1D PPP4R3A SNORA6 RBM45 CDCA7L SLC25A41 AGA HADH SCIMP C19orf38 PIAS1
CARF TBPL1 ARL15 RPL23AP82 GDI2 TRIM13 KLHL12 MMAA NUDT21 HCP5 SWAP70 MIR4667 NPFF SNORD73A LOC100507462 CRLF3 RPEL1 DIS3L UBR5 UFSP2 AASDH SVBP DNAJB7 KIAA0586 SNORD46
DUSP11 ZHX2 E2F8 ARL6IP6 SLC43A1 LCP1 LOC100508408 MIR7-1 FAM228B CNOT6L DNAI7 RTCA-AS1 UBE3D TCEANC LOC100506379 RNF103 DPH5 SWSAP1 ITSN2 RPL5 CDC27 MPHOSPH9 NSA2 GUSBP4 FBXO4
RPL24 TLK2 CDCA2 SIRT5 SNORA52 MFHAS1 SMC3 SP4 STX18-AS1 AFTPH BCKDHB EIF2S3 NEIL1 PABPC3 MBLAC2 PLCG2 ANKRD13C-DT DRC3 DEPTOR ZNF253 FAAHP1 DNAJC28 TEFM ARRDC1-AS1 STYX
GSPT2 KLLN NUDCD2 OMA1 WNT2B ZNF543 MTRF1 HLA-DMB GNG7 MIR423 SOS1-IT1 PTBP2 CSF1R SNORA27 LOC728323 ZNF718 KIF24 PDCL3P4 H2AZ1 TMEM123 SIRT1 ASB8 ADD3-AS1 ECT2L ZNF17
SNORD1A THUMPD2 PEX3 PPP1R8 RAD21 USF3 CYB5R4 ZCCHC2 COX15 RUMY4 ZNF608 NOL9 CCNI FAM111B GNAL DHFR MTO1 WARS2 TOPBP1 KLF12 CD83 TMEM81 RPS13 RPL27A ABCA11P
PPM1A WDR88 THAP6 LOC100049716 NUF2 NEMP2 SNORA33 BRIP1 PTPRCAP MEF2B DCP1B CATIP CYP2U1 CD79A BPNT1 OARD1 CDKN2AIP SNORD50B MIR4639 BORCS8-MEF2B RAD21-AS1 LRP2BP ARID4A ABHD3 KIAA1143
SNORD38A C3orf38 SERPINB9 CENPQ NFATC3 ORC1 BTBD1 ZNF430 PNPLA8 PGBD2 UHRF2 ABHD17B PAG1 LOC100507599 CSKMT FBXW4P1 CIMIP2B USP27X-DT PPP2R3B RUMY2 MCM6 RSL24D1 OTUD4 DNMBP-AS1 LARP7
CDKN3 ZNF518A GLIDR ZNF136 LBR LRRC37A2 RPS24 ULBP1 RELB DEPDC1B DNASE1 LOC100507306 IPO5 CYLD STX17-AS1 MATN1-AS1 ZNG1E LOC100507670 HLTF CLEC2D PCF11 LOC100506844 BBIP1 LSM6 BUD13
SLF2 RPGRIP1 POLR1D RADX DR1 SLC25A40 PLEKHA8P1 DCLRE1B USP7 GPR75-ASB3 CCDC112 MIR4680 LOC643770 ASB3 INTS10 POLR1HASP PXK NT5C1B GIT2 RPL34 KANSL1L C1orf220 ABHD1 CCNG1 MDP1
SMC2 LRRC28 COG2 SENP8 ZWILCH DERA DNA2 IREB2 MDM2 CD72 ANXA2R INTS7 PIK3AP1 ZBTB48 PAIP2 ZRANB3 DRC1 TFDP2 IMP4 RPS23 DKFZP586I1420 CRADD SNORD84 FBXO33 REV1
SLC25A51 EED RPL37A ANKRD44 GABPA TMT1A LOC100652758 RPL15 SNORA50A RALGPS2 FAM120A2P SLC25A38 TVP23A GEN1 MIS12 PSMD6-AS2 LIMD2 RFTN1 CKMT2 PRR29 SATL1 MIR4775 EEF1E1-BLOC1S5 ZNF684 PKD2L2
RAP1A RBBP5 CNOT2 SMCHD1 ZNF799 SNORD4A KLRG1 MED28 RRN3P3 LOC100507258 SNORA69 FAM117A SNORD60 SLC35D1 CAND1 LOC100294145 GKAP1 QRSL1 LOC390806 ADD3 SNORD24 CFAP418 LTA4H C9orf85 DIPK1A
EIF2D VCPKMT SYNC BRAF SNORD58C FBXL4 DOCK11 GSTZ1 THUMPD1 HAUS3 SMAP2 CDK17 TMEM183BP ZXDA LINC00667 NFYC-AS1 CASP8AP2 MON1A RPL19P12 HLA-G ETS1 PDCD4 INO80C RNFT1 DGKD
PKDREJ LOC100293044 P2RX5 WDR41 ATG10 FANCM KPNA5 POLD4 KCNRG NPPA HMGN5 NUTM2A-AS1 CEP120 TLR6 AFG1L TIMM9 SYVN1 SH2D3C KLHL2 NRSN2-AS1 SCAF4 SLC25A32 PMAIP1 USP6 PBK
AANAT SLBP USP53 TMEM60 LINC00235 PSMB8 EXOC6 ZSCAN16 PARN SNORA53 HLA-DMA UBE3A SNORD51 IMPDH2 LINC00630 PARP16 CEP83-DT SLC9B2 HINT3 GMFG ZGRF1 CYFIP2 LOC100506753 RAB28 NPAT
GGNBP2 STAT5B SNAI3-AS1 CEP85L HSDL2-AS1 TMEM116 RPL31 TNKS2-DT BPTF ZKSCAN2 ACMSD ELK4 CREG1 RBM26-AS1 PIK3CA MIR93 RPL22L1 DNAH11 TUT4 TRIM34 FANCD2OS RHOA PPP3R1 ATF7IP SLTM
NFYB PM20D2 LOC100507557 TMEM243 LYPLA1 RBBP4 CCP110 STAT2 VPS13C C3orf49 NSL1 RBL1 NPAS1 FGD6 EIF3L CFAP70 LOC642423 RNASEH2B LOC100506325 PABPC1 ZNF547 ZNF143 SCAI PA2G4P4 RFX7
VCPIP1 LINC00926 CFL1P1 CCDC18 KAT2B RAPGEF1 EEF2 BMP2K CDCA8 PDHB TRMT10A SMG1P3 MSH2 MED30 ARMH1 TAF12 TAS2R5 KIAA0040 LOC100506476 MIR616 NADK2 SEPTIN1 ZBTB32 PAPSS1 KANK2
TEX10 ITPR2 RAPGEF5 SNORA3B SNORD2 TCEA1 GPSM3 DNAAF2 UBXN11 IGIP MNS1 SNORA7A TMEM135 CPSF4L PBRM1 SPDYA DEPDC4 RPS20 IFT57 WTAP LOC100133315 SNORD19B USP2-AS1 GPR19 RNF122
MIR600 FRAT1 FTH1P3 SEC22A ZNF184 SNORA31 GINS2 UPRT RNF8 CBFB SNRNP48 PCED1B GTPBP8 ASTE1 SAXO6 MIR1279 ZNF846 ARL5A NEK9 ABCB7 SLC11A1 NDC80 ZCCHC4 LOC100505951 BLM
ZNF644 PHF7 PSME1 LCORL REST CNEP1R1 CTSS TRMT61B ORAI2 YPEL1 TRAIP ALG10 INTS8 LCTL STX17 STK4 AGPAT5 CZIB CHEK1 INPP5B LOC100147773 LOC100133331 CDKL3 LOC401052 DET1
TMEM253 SNORA66 LINC01560 TEC CDC42SE2 RPL7A HSH2D CKAP2L GOLGA2P7 SRRD DLEU1 SNORD36C DLEU2 LARGE1 TMEM268 MAP3K7 GTF2IRD1P1 PPP1R2B SAAL1 GFOD1 LOC643387 CENPM MIR564 FANCI LOC440300
CKAP2 CBR4 LOC100506486 GSTCD LMNB1 CD99P1 SNRPD1 SLC25A5 METTL14 SMG1P7 UBA2 ARL6 GPANK1 SNORA5B ZNF137P ZBTB49 RASGRP1 CDC25C SH3BGR RUFY3 SNORA60 TZMP1 ATXN10 MBTD1 RPL39
GNG3 RBFA ZNF132 SNORD54 RPS3A TBX21 EIF3F ATF4 ZC3H8 NACA2 AKAP11 PLEKHG1 TEX22 AP4S1 NSUN6 CEP20 USP49 RPL23A LOC390937 MIR1178 SRSF10 ODAD4 NIF3L1 MPC2 MTRFR
ARG2 UBE2L6 PRKACB ITGB3BP ARHGAP19 NUDT18 TTC5 NPIPB3 SAMHD1 MT-TS1 SH2B2 TTC39C WDR76 SCYL3 CCDC66 ZNF816 SNORD34 ZNF322 NKAPP1 ULK4 TOP1 ATP6V1G2 SNORD69 LYPLAL1 FBXO10
BTG2 C16orf95 CYP2D6 NEK8 MIR3654 INKA1 ZNF681 OFD1 BRD7 SNORA81 GMCL1 NUP58 PANK2 RPS12 PIH1D2 DCPH1 TXNDC16 WDR89 MIR3940 PALD1 SNHG7 DLG2 SKA1 NRGN POT1
ANKLE1 LPXN EAF2 USP25 LOC100289495 ZNF407-AS1 TMED6 WDR7 ZSWIM3 GRK3 ZCCHC8 ERCC6L RAB8B CARMIL2 NACA SNORD18A SLC9A7 HDDC3 ERO1B EBAG9 RPS25 ADCK2 NMD3 USP50 OSBPL8
RFC4 ATP5MG CPT2 HPRT1 TXNDC11 LCK APOBEC3C FBXL9P SS18L2 CFAP97 ZNF548 BIRC3 SYCE1L ATG3 STK38 TBC1D10C GPCPD1 PRDM2 CREB5 TMEM161B MIR548D1 MDM4 CEP44 ADORA2A-AS1 SNRPE
LINC00847 DNMBP CYB561A3 DNAAF1 EPC1 SLX4 APRG1 NHEJ1 PDS5B LSM8 ARHGAP11B HCST NPIPB11 PRORSD1P ZBTB26 MIP ZNF213-AS1 ABHD10 ATXN7 MATN1 POU2F2 ZNF19 SNHG33 NME6 LETMD1
NFYC WBP4 WDSUB1 SKP1P2 ZNF81 PTEN B3GLCT NCOA3 RTCA NAT1 LOC100507283 GRK2 RPL32 RPL13A PSMA4 ZFP62 ZNG1F OAS1 SNORD45B TNFRSF10A-DT TRAPPC2B TCF3 SNX5 MARCHF7 CENPU
KIAA1328 RPL23 RPL23P8 MED26 MRE11 TIMELESS GPR75 NLRC3 COMMD2 HMBOX1 SNORA5A GPBP1 IDH1-AS1 FOXP1 CCM2 HERC3 C4orf46 MAN1B1-DT SFR1 KIAA1958 RAD51D RMDN1 PLAC8 SSH2 INCA1
CLPX IQUB ETAA1 LINC01521 IFIH1 ZAN WASF1 C2orf68 CCNB1IP1 ZC3H10 TLDC2 DNAJC27 FSD1L APOM LINC00938 SLC35A5 SMDT1 BMS1P20 C21orf91 TMEM232 CATSPER2P1 ORC6 C1orf50 TENT2 CDCA7
TRIM69 ODAD1 MIR3917 SCARNA22 LCOR FBXO41 MALINC1 RRM1 GARS1 PSMG2 SNORA41 TAF1A-AS1 CRYBG1 MCCC1 SMIM19 RPL26 LOC100130428 ARHGAP19-SLIT1 NCAPH SNHG21 DENND10 LANCL1 HNRNPA3 CUTALP DDB2
RAG1 VESTAR FNBP1 SCAMP1 SRP54-AS1 TOP2A MRPS27 TAF7 YBEY RPL21 LOC100133091 LOC100134091 TOP2B RPL7 STS GRIK1 CMTR1 HVCN1 ZNF296 RMP64 MIR548AA1 RESF1 SNORA20 BTRC ANKRD46
R3HCC1L CHIC2 ZMYM5 TTK MYNN MIR1204 LYN DEPDC5 UBE2G1 RAP2C DTD2 FANCB MED23 TXLNG MBNL1 GZF1 LOC100129216 LOC100131655 MED20 BRD10 ZNF442 SNORA3A SESN2 PTK2B POLN
ZBTB37 KCNIP2-AS1 SUDS3 SOCS1 RB1 SARNP MASP2 SNORA71B ESR2 AURKB LUZP6 MTPN CCDC81 TBX10 SNORD68 SCARNA10 NUP54 CEP57 RBM5-AS1 ZNHIT3 LOC728024 CBLB HESX1 OBI1 RPS3
C4orf33 SENP2 MAP4K1 SLC71A3P LIPT1 CFAP61 RPL13AP5 DUS2 H2AC20 TBR1 COQ2 DOK3 NIN MIR4685 SPAST LOC400099 THEMIS2
